Transcription factor: ZNF20 (zinc finger protein 20)
Species: Homo sapiens
Database: ChEA3 tissue library, endocrine glands
Content: genes co-expressed with the factor in samples of this tissue

Co-expressed genes (300):
MAGEA6, LACTB, GPR141, SREK1IP1, ZNF93, NYAP2, GGNBP2, EXD1, AC004158.1, STRC, SNRPB2, ZNF625-ZNF20, CGAS, HNRNPCP7, CTD-2561J22.2, CEP152, ZNF844, DNAJB6, BRDT, RP1-217P22.2, NGDN, COA6, SAR1A, DBR1, PACRG,
CRTAM, FABP3, RNF222, RPL37P2, CSAG1, SEM1, GNRH1, FUNDC2, CHEK1, AC092610.12, ZNF567, CHCHD2P9, CTD-2290C23.1, PNLIPP1, MASP2, FUT2, IRGQ, CSAG4, RPSAP36, THAP12P3, BLM, FANCB, HDGFL1, HRK, PPM1D,
RP11-378G13.2, SPATA2P1, RP11-295P9.2, VCX3A, RPL5P8, RP11-669B18.1, GPX1P2, AC004980.10, CENPU, DNAJC17, TSLIG2, ZNF442, PPM1AP1, AMD1, IFRD1, USP29, UQCRC2, MCM10, TMEM38A, CSTL1, AC011380.8, TRIM59, PAGE2, ZNF394, TAF9,
SCTR, MCM7, AC009299.4, LGALS9C, PITPNB, HAUS2, MAGEA5P, SCML2, VDAC1P8, LGMNP1, ZNF887P, SPAG16, OR2W6P, RNF208, GUCY2F, WDR76, MAGEA12, CRLF3, RP11-753G20.2, RP11-613M10.9, FRAT2, RP11-1070B7.2, SEPTIN7P6, CTRL, RP11-20L24.1,
IFI27, DHX8, EXOSC7, CTD-2568A17.1, SOCS4, BRI3, TRIM73, GPNMB, SFR1, CDK6, SLC31A1, VCX3B, MAGEC2, CYCS, IL23R, RP11-216N14.7, RP11-157L3.11, ZNF680P1, DCDC1, HNRNPUP1, SPRED3, RP11-104C4.6, RP11-718B12.1, SLC35E4, RP11-815N9.2,
SUMO2P3, C11orf24, OR1N2, RP11-428O23.1, RBMXP2, CH17-8C20.4, RPS11P1, RP11-330M2.4, ZNF530, SPAG11B, SLC25A13, E2F2, GLYAT, FBXW9, TIMD4, CTC-429C10.7, RP11-87C12.2, MAGEA2B, TRIM31, PSMB3, PRR4, NAP1L6P, NCR3LG1, PSME2, CHRDL2,
PSME2P2, OR2W2P, SNX3, C2orf66, FKBP14, UGT8, RP11-58K22.2, AC011530.4, SNX6, SPP2, MAGEA2, CCDC74BP1, CFHR3, ZSCAN22, ODC1, SRPK2, PGAP1, PEX13, STMN1, STEEP1, NIM1K, HELLS, MAGEA10, ATP5F1AP2, ZNF433,
ACTR3B, RAD9A, ZNF77, SLC25A19, RP1-296G17.3, MAMSTR, TPST1, CNTRL, XRCC2, YWHAG, TMEM150B, RNFT1, VCPKMT, RP11-959I15.1, NUSAP1, OR2B6, CDNF, RP11-1012A1.7, RP3-406C18.2, RP11-665C16.9, MTAPP1, TZMP1, ZNF101, ZNF138, CRNKL1,
CCDC137, RPL12P38, KRT18P54, CATSPERG, LCTL, DDA1, RP11-597D13.7, RRAGD, RBL1, OR51E2, ZNF562, TRABD2A, DMWD, ELOC, GS1-124K5.12, VGF, AC141586.5, ABHD3, HACD2, AC004980.7, TMPRSS9, CDC42P6, RP11-77K12.1, RPL15P2, RBM28,
XRCC3, DPF1, EZH2, TCF21, CTDSPL2, STRIP2, AC073091.2, EPPIN, TMA16P2, PTPN5, MATK, TET1P1, FBXO33, CTD-2114J12.1, RYBP, AKAP9, ZNF574, HEPHL1, DZANK1, UBE2D2, RP11-30H9.1, BFAR, CEND1, PNP, LIPT1,
IFT56, ZNF367, GIPR, WDR81, RP11-39C10.1, SKA2, HES4, GINS3, SLC6A8, IQCB2P, CPLX4, MIA, CTD-2369P2.10, TYW1B, SIX4, OR2B2, CEP97, RAB8B, UBAP1L, CTD-2331H12.8, ACP7, IFI30, RBM24, MTND4P32, CLEC3A,
WNT16, RP11-484L7.2, LIMD2, GPR3, SHOX2, BMS1P17, RHEB, WDR49, RP11-347C18.1, BGLAP, FAM221B, HEPACAM2, RHBDL2, PMS2P3, NDP, RHOQP1, TBCB, SSMEM1, MAGEA1, LSMEM1, BARD1, NLRP12, CDC25A, CNTNAP4, FAM111B
